Organism: Danio rerio
Source: Alliance of Genome Resources curated wild-type expression
Aspect: zebrafish anatomy

Genes expressed here (20):
- mb (myoglobin): (Larval:Protruding-mouth, RNA in situ) PMID:35753015
- adgrg6 (adhesion G protein-coupled receptor G6): (Hatching:Long-pec, RNA in situ) PMID:24067352
- msx3 (muscle segment homeobox 3): (Hatching:Long-pec, RNA in situ) PMID:26110643
- sox2 (SRY-box transcription factor 2): (Pharyngula:Prim-15, RNA in situ) PMID:25473832; (Pharyngula:Prim-5, RNA in situ) PMID:25473832
- fat1a (FAT atypical cadherin 1a): (Larval:Day 6, RNA in situ) PMID:15749076
- svilb (supervillin b): (Adult, RT-PCR) PMID:27415442
- svild (supervillin d): (Adult, RT-PCR) PMID:27415442
- clrn2 (clarin 2): (Larval:Day 5, RNA in situ) PMID:33496845; (Larval:Protruding-mouth, RNA in situ) PMID:33496845
- macf1b (microtubule actin crosslinking factor 1b): (Larval:Day 5, RT-PCR) PMID:24381291
- pcdh15a (protocadherin-related 15a): (Adult, RT-PCR) PMID:28219986; (Larval:Day 4, RNA in situ) PMID:28219986
- atp2b1a (ATPase plasma membrane Ca2+ transporting 1a): (Hatching:Long-pec, RNA in situ) PMID:19218514
- tecta (tectorin alpha): (Pharyngula:Prim-15, RNA in situ) PMID:25473832; (Pharyngula:Prim-5, RNA in situ) PMID:25473832
- ush2a (Usher syndrome 2A (autosomal recessive, mild)): (Larval:Day 6, immunohistochemistry) PMID:31998945
- dachb (dachshund b): (Hatching:Long-pec, RNA in situ) PMID:11850192; (Larval:Protruding-mouth, RNA in situ) PMID:11850192; 2 more
- macf1a (microtubule actin crosslinking factor 1a): (Larval:Day 5, RT-PCR) PMID:24381291
- kars1 (lysyl-tRNA synthetase 1): (Adult, RT-PCR) PMID:23768514
- gfi1aa (growth factor independent 1A transcription repressor a): (Larval:Protruding-mouth, RNA in situ) PMID:32814237; (Hatching:Long-pec, RNA in situ) PMID:32814237
- gfi1ab (growth factor independent 1A transcription repressor b): (Larval:Protruding-mouth, RNA in situ) PMID:32814237; (Hatching:Long-pec, RNA in situ) PMID:32814237
- atoh1a (atonal bHLH transcription factor 1a): (Pharyngula:Prim-15, RNA in situ) PMID:25473832; (Pharyngula:Prim-5, RNA in situ) PMID:25473832
- rsph9 (radial spoke head component 9): (Larval:Protruding-mouth, immunohistochemistry) PMID:27687975

Further genes annotated to more specific terms (81):
- agr2 (anterior gradient 2)
- aldh1a3 (aldehyde dehydrogenase 1 family, member A3)
- ap1b1 (adaptor related protein complex 1 subunit beta 1)
- atf5a (activating transcription factor 5a)
- atf5b (activating transcription factor 5b)
- atp1b2b (ATPase Na+/K+ transporting subunit beta 2b)
- cahz (carbonic anhydrase)
- cd74a (CD74 molecule, major histocompatibility complex, class II invariant chain a)
- cdh2 (cadherin 2, type 1, N-cadherin (neuronal))
- clrn1 (clarin 1)
- coch (coagulation factor C homolog, cochlin (Limulus polyphemus))
- cog4 (component of oligomeric golgi complex 4)
- col14a1a (collagen, type XIV, alpha 1a)
- coro1b (coronin, actin binding protein, 1B)
- cttnbp2 (cortactin binding protein 2)
- dacha (dachshund a)
- ddt (D-dopachrome tautomerase)
- dmxl2 (Dmx like 2)
- dre-mir-182 (microRNA 182)
- dre-mir-183 (microRNA 183)
- dre-mir-96 (microRNA 96)
- eml1 (EMAP like 1)
- epha4b (eph receptor A4b)
- fgf10a (fibroblast growth factor 10a)
- fgf17 (fibroblast growth factor 17)
- fgf18a (fibroblast growth factor 18a)
- fgf18b (fibroblast growth factor 18b)
- fgf3 (fibroblast growth factor 3)
- fgf8a (fibroblast growth factor 8a)
- fgf8b (fibroblast growth factor 8b)
- foxm1 (forkhead box M1)
- fscn2b (fascin actin-bundling protein 2, retinal b)
- gjb8 (gap junction protein beta 8)
- gnav1 (guanine nucleotide binding protein (G protein) alpha v1)
- grxcr1a (glutaredoxin and cysteine rich domain containing 1 a)
- hhip (hedgehog interacting protein)
- hint2 (histidine triad nucleotide binding protein 2)
- igfbp3 (insulin like growth factor binding protein 3)
- kcnd3 (potassium voltage-gated channel subfamily D member 3)
- kcng4b (potassium voltage-gated channel modifier subfamily G member 4b)
- lhfpl5a (LHFPL tetraspan subfamily member 5a)
- mir141 (microRNA 141)
- mir18a (microRNA 18a)
- mybpc3 (myosin binding protein C3)
- myo6b (myosin VIb)
- myo7aa (myosin VIIAa)
- ntrk2b (neurotrophic tyrosine kinase, receptor, type 2b)
- otofa (otoferlin a)
- otog (otogelin)
- otogl (otogelin-like)
- otomp (otolith matrix protein)
- pax2a (paired box 2a)
- pax5 (paired box 5)
- pcdh10b (protocadherin 10b)
- pdzd7a (PDZ domain containing 7a)
- pdzd7b (PDZ domain containing 7b)
- pgk1 (phosphoglycerate kinase 1)
- pink1 (PTEN induced kinase 1)
- pkd1l1 (polycystin 1 like 1, transient receptor potential channel interacting)
- ptch1 (patched 1)
- rbm24a (RNA binding motif protein 24a)
- rims2a (regulating synaptic membrane exocytosis 2a)
- slc17a8 (solute carrier family 17 member 8)
- slc25a25a (solute carrier family 25 member 25a)
- slmapb (sarcolemma associated protein b)
- smpx (small muscle protein X-linked)
- sox10 (SRY-box transcription factor 10)
- sox3 (SRY-box transcription factor 3)
- sparc (secreted protein, acidic, cysteine-rich (osteonectin))
- stm (starmaker)
- svila (supervillin a)
- svilc (supervillin c)
- tectb (tectorin beta)
- tmc2a (transmembrane channel-like 2a)
- tmem198ab (transmembrane protein 198ab)
- tomt (transmembrane O-methyltransferase)
- trmu (tRNA 5-methylaminomethyl-2-thiouridylate methyltransferase)
- trpv4 (transient receptor potential cation channel, subfamily V, member 4)
- ush1c (Usher syndrome 1C)
- ush1ga (Usher syndrome 1Ga (autosomal recessive))
- wu:fc25e12 (wu:fc25e12)

Structure: macula
Portion of tissue that is a patch of thickened, pseudostratified epithelium in the inner ear, consisting of regular arrays of sensory hair cells interspersed with supporting cells. Each patch has its own characteristic shape and polarity pattern. (See Anatomical Atlas entry for sensory patches of the ear by T. Whitfield.)
Identifier: ZFA:0000386
Synonyms: maculae; sensory macula; sensory patch
Parent terms: is a anatomical entity; is a portion of tissue; part of inner ear
Child terms with annotated genes: macula utricle (21); macula lagena (3); anterior macula (73); posterior macula (38); macula saccule (12)
